ACVR1C (Homo sapiens): relations recorded in curated interaction databases

ACVR1C interacts with ACVR1B (BioGRID) [PMID 33961781]; ATP2A3 (BioGRID) [PMID 33961781]; C1orf43 (BioGRID) [PMID 33961781]; DAGLB (BioGRID) [PMID 33961781]; DNAJB5 (BioGRID) [PMID 33961781]; GTF2IRD2B (BioGRID) [PMID 33961781]; HMGCR (BioGRID) [PMID 33961781]; HSP90AA1 (BioGRID) [PMID 22939624]; HSP90AB1 (IntAct) [PMID 22939624]; INHBB (IntAct/BioGRID) [PMID 25241761]; SUGT1 (IntAct) [PMID 25036637]; SUN2 (BioGRID) [PMID 33961781]; TGFBR1 (BioGRID) [PMID 33961781]; TYW1 (BioGRID) [PMID 33961781].